# phosphotransferase activity, nitrogenous group as acceptor

Organism: Caenorhabditis elegans
Source: Gene Ontology annotations
Aspect: molecular function
Evidence codes: IEA electronic annotation

Catalysis of the transfer of a phosphorus-containing group from one compound (donor) to a nitrogenous group (acceptor).

Genes annotated directly: enables, IEA (6):
F46H5.3 W10C8.5 argk-1 ZC434.8 F11G11.13 F32B5.1

Further genes annotated to more specific terms (1):
ndk-1

Identifier: GO:0016775
Parent terms: is a transferase activity, transferring phosphorus-containing groups
Child terms with annotated genes: arginine kinase activity (6); protein histidine kinase activity (1)
